Organism: Homo sapiens
Source: Enrichr library ARCHS4 TFs Coexp
Set type: genes whose expression correlates most with the named gene across public RNA-seq samples
Resource: http://amp.pharm.mssm.edu/archs4

Genes (299):
AC012314.1, AC012314.2, AC012314.3, AC012314.4, AC012314.5, AC012314.6, ADRA2C, ADRM1, AKT1S1, ALKBH7, AP1S1, AP2S1, APH1A, APRT, ARF5, ARHGDIA, ARL6IP4, ASCL5, ATP5F1D, ATP5MC1, ATP5MC2, ATP5MF, ATP6AP1, ATP6V0B, AURKAIP1,
B4GALT2, BANF1, BAX, BCAP31, BLOC1S1, BOLA2B, BSG, CAPNS1, CCDC106, CCDC107, CCDC124, CCDC85B, CCHCR1, CDC34, CDC37, CEMP1, CENPB, CEP170B, CFL1, CHCHD10, CHCHD2, CHLSN, CIB1, CISD3, CLPP,
CLTA, CLTB, COPE, CORO1B, COX4I1, COX5A, COX5B, COX6A1, COX6B1, COX8A, CSNK2B, CYC1, DAPK3, DCXR, DDRGK1, DDT, DDX54, DPH2, DPP7, DRAP1, DUS1L, DYNC2I2, DYNLRB1, ECHS1, ECI1,
EEF1D, EIF3G, EIF5A, EIF6, ELOB, EMD, ERH, FAM174C, FAM50A, FASTK, FAU, FBXW5, FDX2, GADD45GIP1, GALK1, GET3, GFUS, GIPC1, GNB2, GPS1, GPX4, GUK1, GYS1, H2AJ, HIGD2A,
HINT2, HMG20B, HMX1, HOXC9, HSD17B10, HSPBP1, INO80E, IRAK1, ISOC2, JMJD8, JOSD2, JTB, KIAA2013, LAGE3, LAMTOR4, LMAN2, LRRC61, LRRC75B, LSM4, MAP2K2, MBD3, MCRIP2, MEA1, METTL26, MPDU1,
MRPL12, MRPL20, MRPL21, MRPL23, MRPL27, MRPL28, MRPL38, MRPL4, MRPL41, MRPL51, MRPL53, MRPS12, MRPS16, MRPS2, MRPS24, MRPS34, MTCH1, MTX1, MYDGF, MYL6, MZT2B, NAA10, NAA38, NAPRT, NAXE,
NCLN, NDUFA1, NDUFA11, NDUFA13, NDUFA6, NDUFB10, NDUFB11, NDUFB7, NDUFS5, NDUFS6, NDUFS8, NDUFV1, NELFB, NENF, NME2, NME3, NPM3, NR2F6, NUBP2, NUCB1, OAZ1, P4HB, PAXX, PDAP1, PES1,
PFDN6, PHB1, POLD2, POLR2E, POLR2L, POLRMT, POP7, PPDPF, PPIA, PPIB, PPP1CA, PPP1R14B, PPP1R16A, PPP1R35, PPP4C, PRDX5, PRELID1, PRMT7, PRPF19, PSMA7, PSMB7, PSMC3, PSMD8, PTGES2, PTOV1,
PTPA, RAB1B, RAB5C, RABL6, RBM42, REXO4, RFNG, RHOC, RNASEH2C, RNF181, RNH1, ROMO1, RP11-166B14.1, RPL10A, RPL11, RPL12, RPL18, RPL18A, RPL22, RPL28, RPL29, RPL32, RPL35, RPL36, RPL7A,
RPL8, RPLP2, RPS10, RPS11, RPS15, RPS17, RPS19BP1, RPS2, RPS28, RPS7, RPS9, RPUSD1, SAMD11, SCAND1, SCYL1, SDF4, SDSL, SENP3, SERF2, SF3B4, SF3B5, SHARPIN, SIVA1, SLC25A1, SLC25A10,
SLC25A11, SLC27A4, SLC33A2, SLC35H1, SLIRP, SNAPC4, SNRPB, SPOUT1, SPR, SRM, SSBP1, SSNA1, STRA13, STUB1, STX10, SYNGR2, TAF10, TMED9, TMEM141, TMEM147, TMEM250, TMEM253, TMUB1, TOMM6, TOMM7,
TPRN, TRAPPC1, TRIP6, TRMT112, TSR3, TST, TUFM, TWF2, UBA52, UBE2M, UBXN1, UQCR11, UQCRQ, USF2, VPS28, WDR18, WDR46, YIF1A, ZDHHC12, ZFTRAF1, ZMYND19, ZNF219, ZNF598, ZNF787

Gene list: EDF1 human tf ARCHS4 coexpression
